Set: POLR2A GM15510 hg19
Species: Homo sapiens
Database: Enrichr library ENCODE TF ChIP-seq 2015
Set type: target genes near binding peaks of a transcription factor in ChIP experiments
Resource: http://genome.ucsc.edu/ENCODE/downloads.html

Genes (2000):
A4GALT, AAGAB, AAK1, AAMP, AAR2, ABAT, ABCA3, ABCA5, ABCB10, ABCC4, ABCC5, ABCF2, ABHD11, ABHD17A, ABRAXAS1, ABT1, ACAD10, ACAD11, ACAT1, ACBD3, ACBD4, ACO1, ACOT9, ACOX3, ACP2,
ACRBP, ACSF2, ACSF3, ACTN4, ACTR10, ACTR5, ACYP1, ADAM15, ADAM17, ADAT3, ADCK5, ADHFE1, ADIPOR2, ADPGK, ADPRM, AFF4, AGAP2, AGBL2, AGBL5, AGL, AGO2, AHCYL2, AIDA, AK2, AKAP13,
AKR7A2, ALAS1, ALDOA, ALDOC, ALG12, ALG14, ALKBH2, ALKBH3, ALKBH4, ALS2, AMACR, AMDHD2, AMZ2, ANAPC1, ANAPC4, ANKRD34A, ANKRD36B, ANKRD54, ANKS1A, ANKS6, ANKZF1, ANO8, ANO9, AOPEP, AP1AR,
AP1B1, AP1M1, AP1S3, AP3B1, AP3D1, AP3M1, AP4B1, AP5M1, AP5S1, APBA3, APBB3, APEX1, APIP, APOBEC3C, APOL1, APOOL, APTX, ARAF, ARAP2, AREL1, ARF1, ARF3, ARFGAP1, ARHGAP12, ARHGDIB,
ARHGEF17, ARHGEF18, ARIH2, ARL16, ARL2, ARL2-SNX15, ARL4C, ARL4D, ARL6IP1, ARMC1, ARMC6, ARMC7, ARMCX6, ASB1, ASCC2, ASH2L, ASPH, ATAD1, ATF4, ATF7IP, ATG12, ATG14, ATG16L2, ATG4A, ATG4D,
ATP13A2, ATP2A3, ATP5F1B, ATP5F1D, ATP5F1E, ATP5IF1, ATP5MG, ATP5MJ, ATP5MK, ATP5PO, ATP6AP1, ATP6AP2, ATP6V0A1, ATP6V1C1, ATP6V1E1, ATP6V1F, ATP7A, ATR, ATRIP, ATRN, AVEN, B3GNT9, B9D1, BAG1, BAG3,
BAK1, BAMBI, BARD1, BAZ1B, BBIP1, BBLN, BBS10, BBS4, BCAT2, BCKDK, BCL2L11, BCL2L2, BCL2L2-PABPN1, BCL3, BCLAF1, BECN1, BEND6, BFAR, BICD2, BIN3, BLNK, BLVRB, BMAL1, BMF, BMS1P4,
BOLA3, BOLA3-DT, BPTF, BRD7, BRD9, BRF2, BRI3, BRICD5, BRMS1, BSN-DT, BTBD2, BTBD7, BTD, BUD13, C11orf24, C15orf40, C1D, C1GALT1, C1GALT1C1, C1orf220, C1orf35, C21orf91, C22orf23, C2orf68, C3orf62,
C5orf22, C6orf52, C6orf89, C8orf82, C9orf78, CABIN1, CABYR, CALR, CAMLG, CANT1, CAPN7, CARMIL2, CARS1, CASP9, CASTOR3P, CATSPERE, CBFA2T3, CBLL1, CC2D1A, CCDC102A, CCDC121, CCDC136, CCDC138, CCDC15, CCDC159,
CCDC174, CCDC191, CCDC28A, CCDC57, CCDC82, CCDC88A, CCL5, CCNQ, CCT3, CCT4, CCT6A, CCZ1B, CD72, CDC26, CDC27, CDCA7L, CDIN1, CDK2, CDK5RAP1, CDK5RAP2, CDK5RAP3, CDKN2AIP, CDKN2B-AS1, CDKN3, CDPF1,
CDV3, CENPA, CENPC, CENPF, CENPK, CENPO, CENPQ, CEP170, CEP192, CEP20, CEP290, CEP41, CEP55, CEP63, CEP68, CEP85, CERS5, CES2, CFAP263, CFAP298, CFAP410, CFAP61, CFAP68, CFAP97, CGGBP1,
CGRRF1, CHAF1A, CHCHD1, CHCHD10, CHCHD2, CHCHD7, CHD4, CHLSN, CHMP2B, CHMP6, CHPF2, CHUK, CIAO1, CIAO2B, CIAO3, CINP, CIRSR, CISD1, CLEC2D, CLHC1, CLK2, CLTB, CMC1, CMSS1, CNEP1R1,
CNNM4, CNOT1, CNOT10, CNOT11, CNR2, CNTROB, COA3, COA4, COASY, COG8, COMMD1, COMMD10, COMMD2, COMMD4, COMMD6, COMMD9, COP1, COPB1, COPB2, COPG1, COPS5, COPS6, COPS9, COQ10B, COQ5,
COX16, COX6B1, COX7A2, COX8A, CPEB3, CPOX, CPSF1, CPSF2, CPSF4, CPT1A, CPTP, CRBN, CREB1, CREBL2, CRKL, CRLS1, CRTC3, CRYBB2P1, CSRP1, CSTB, CSTF3, CTDSP1, CTDSPL2, CTNNA1, CTNNBL1,
CTNS, CTR9, CTSD, CTTN, CTU1, CTU2, CUL9, CWC15, CWC25, CWF19L1, CWF19L2, CYB561D2, CYBA, CYP51A1, CYRIB, CYS1, CYTH4, CYTIP, DACT1, DAGLB, DAP, DAPP1, DBT, DCAF12, DCAF15,
DCAF6, DCAF7, DCK, DCP1A, DCPH1, DCTN3, DCTN5, DCUN1D2, DCUN1D4, DDA1, DDB2, DDX10, DDX19A, DDX39A, DDX46, DDX50, DDX59, DEGS1, DENND1C, DENND5A, DERA, DESI1, DGAT1, DGCR6, DGCR6L,
DGKE, DHDDS, DHODH, DHRS1, DHRS11, DHX34, DICER1, DIS3L2, DLST, DMAP1, DMWD, DNAAF8, DNAJA1, DNAJB1, DNAJC10, DNAJC16, DNAJC19, DNAJC28, DNAJC30, DNAJC5, DNAJC9-AS1, DNAL1, DNMBP, DOLPP1, DPAGT1,
DPH1, DPH2, DPH5, DPP7, DPY19L2P2, DPY19L4, DPYD, DRG1, DROSHA, DTWD2, DTYMK, DUS1L, DUS4L, DUSP23, DXO, DYNC1LI2, DYNC2I1, DZANK1, DZIP3, E2F4, EAF1, EAF2, EARS2, EBLN3P, EBPL,
ECD, ECI1, ECI2, EDC3, EDC4, EDN1, EEF1D, EEF1E1, EEF1E1-BLOC1S5, EFCAB11, EFCAB7, EFHC1, EFHD2, EFNA4, EFR3B, EHHADH, EID2B, EIF1B, EIF2AK3, EIF2AK4, EIF2B1, EIF2D, EIF2S2, EIF3D, EIF3M,
EIF4A3, EIF4H, EIF5A2, ELAC2, ELAPOR2, ELOC, ELP4, ELP5, EMID1, ENPP4, ENTPD6, ENTR1, ENTREP3, EOGT, EOLA1, EOLA2, EPB41, EPG5, EPN1, ERCC2, ERCC6, ERCC6L2, ERF, ERGIC1, ERGIC3,
ERI3, ERICH1, ERLEC1, ERLIN1, ERMAP, ERP44, ERRFI1, ESS2, ESYT1, ETFA, ETHE1, EXO1, EXO5, EXOC1, EXOC5, EXOSC2, EXOSC3, EXOSC4, EYA3, EZH2, F2RL3, FA2H, FADS3, FAHD2A, FAM110A,
FAM111B, FAM114A1, FAM120B, FAM131A, FAM149B1, FAM168B, FAM171B, FAM174A, FAM193B, FAM221A, FAM227B, FAM229B, FAM66C, FAM81A, FAM86C2P, FANCM, FARSB, FASTKD5, FAU, FBF1, FBL, FBXL5, FBXO24, FBXO3, FBXO5,
FBXW9, FCHSD1, FCHSD2, FCRLA, FCSK, FDFT1, FECH, FEM1A, FEN1, FES, FGF14-IT1, FGF9, FHL3, FKBP3, FKBPL, FLAD1, FLJ33065, FLJ40852, FLT3LG, FMNL2, FMNL3, FNIP1, FOXK1, FOXK2, FOXM1,
FOXN2, FOXRED1, FOXRED2, FPGT, FPGT-TNNI3K, FRMD6-AS1, FRMD8, FRS2, FUNDC1, FYRD1, FZR1, G6PC3, GAA, GABARAP, GABARAPL2, GALE, GALNT11, GALNT12, GAPVD1, GARS1, GAS2L3, GATAD2B, GATD1, GATD3, GBF1,
GCAT, GCSH, GDF15, GDI2, GDPD1, GEMIN2, GEN1, GET4, GFOD2, GGCT, GGCX, GGH, GGT7, GID8, GINM1, GINS1, GLE1, GLI4, GLIPR1, GLIPR1L2, GLIPR2, GLMN, GLMP, GLOD4, GLYCTK,
GMPPB, GNAI2, GNAS-AS1, GNB2, GNL3, GNL3L, GNPDA1, GNPTAB, GNRHR2, GNS, GOLGA2, GOLGA5, GOLGA8B, GOLPH3, GON4L, GORAB, GPATCH4, GPBP1, GPC2, GPR157, GPR63, GPRIN1, GPS1, GPS2, GPX1,
GRAMD1A, GRB2, GSTCD, GTF2H2C, GTF2H2C_2, GTF2H5, GTPBP4, GTSE1-DT, H2AZ2, H2BC8, H3-3A, H3P6, HABP4, HAPSTR1, HAR1B, HARS1, HARS2, HAUS2, HAUS5, HAX1, HBS1L, HCFC2, HCG25, HDAC1, HDIP1,
HDLBP, HEATR1, HEATR5A, HEATR5B, HELQ, HERC1, HERC2P2, HEXA-AS1, HGS, HIF1AN, HIGD2B, HILPDA, HINFP, HLA-DQA1, HMGN2, HMGN4, HMX2, HNRNPA1L2, HNRNPA2B1, HNRNPA3, HNRNPH1, HOOK1, HOOK2, HOOK3, HPF1,
HS2ST1, HSBP1, HSBP1L1, HSD17B11, HSD17B7, HSDL2, HSPA2, HSPA9, HYI, ICAM3, ICE2, IDH3A, IER5L, IFFO1, IFI27L2, IFI6, IFNAR1, IFT122, IFT22, IFT38, IFT56, IFT81, IFT88, IKBKB, IL12A,
IL12RB1, IL17RB, ILF2, ILKAP, ILRUN, ING2, ING4, ING5, INIP, INO80, INTS1, INTS13, INTS15, INTS5, IP6K2, IPO13, IQGAP2, IRAK1, IRF8, ISOC2, ITGAL, ITGB7, ITPA, JMJD4, JPX,
JRKL, KANSL2, KBTBD6, KCNC4, KCNN3, KCTD13, KCTD17, KCTD5, KDM4A, KHNYN, KIAA0753, KIAA0825, KIAA1586, KIF14, KIF16B, KIF18A, KIF2C, KIF3B, KIF9, KLC1, KLC4, KLF16, KLHDC4, KLHL18, KLHL26,
KLHL28, KLHL32, KLHL42, KLHL5, KLLN, KNL1, KNTC1, KPNA4, KPTN, KRABD4, KRIT1, KXD1, KYAT1, LAS1L, LCA5, LDAF1, LDHC, LENG9, LEO1, LETM1, LETMD1, LIMK1, LIMK2, LIN54, LIN7B,
LIN7C, LINC-PINT, LINC00115, LINC00336, LINC00954, LINC01530, LINC03040, LIPA, LLGL2, LMBR1L, LMNB2, LOC100129858, LOC100129917, LOC100130451, LOC100131347, LOC100134713, LOC100272228, LOC100286844, LOC100287015, LOC100287482, LOC100288846, LOC100505549, LOC100505648, LOC100505681, LOC100505687,
LOC100506046, LOC100506190, LOC100506804, LOC100506844, LOC100506963, LOC100507053, LOC100507173, LOC100507250, LOC100507266, LOC100507299, LOC100507501, LOC100630918, LOC144486, LOC145216, LOC147804, LOC151174, LOC155060, LOC220729, LOC253039, LOC283481, LOC284023, LOC284385, LOC284408, LOC285972, LOC339803,
LOC340544, LOC400958, LOC401397, LOC440288, LOC441242, LOC643387, LOC645513, LOC728613, LOC728739, LOC728752, LOC729234, LOC93622, LOC96610, LPCAT3, LPCAT4, LRBA, LRIG2, LRPPRC, LRRC40, LRRC47, LRRC57, LRRC59, LRRC61, LRRC8A, LRRFIP2,
LRRIQ3, LRWD1, LTA4H, LTN1, LUC7L3, LUZP1, LYPLA2, LYRM4, LYSET, LYST, MAD2L1BP, MAEA, MAFF, MAFG, MAFK, MAGT1, MAK, MALSU1, MAN2B2, MANEA, MAP1S, MAP3K13, MAP3K14, MAP3K7, MAP7D1,
MAPK1, MAPK8IP3, MAPKBP1, MARCHF2, MARCHF3, MARCHF6, MAVS, MAZ, MBD1, MBD3, MBD5, MBIP, MCAT, MCCC2, MCM2, MCM8, MCMBP, MCMDC2, MCOLN1, MCOLN3, MCPH1, MCRIP1, MCRS1, MECR, MED1,
MED18, MED21, MED23, MED28, MED30, MED8, MEF2B, MELK, MELTF, METAP1D, METAP2, METTL14, METTL18, METTL22, METTL26, METTL2A, METTL5, METTL6, METTL9, MICALL2, MID1IP1, MIEF1, MIER2, MIR106B, MIR1181,
MIR1226, MIR181A2HG, MIR2110, MIR3665, MIR3667HG, MIR3928, MIR3960, MIR4479, MIR4651, MIR4707, MIR4710, MIR4767, MIR611, MIR639, MIS18A, MKLN1, MKNK1, MKRN2, MLLT1, MMAB, MMACHC, MMP17, MMS22L, MMUT, MOAP1,
MOB3A, MOCOS, MOCS2, MOCS3, MORC2-AS1, MOSPD1, MPHOSPH10, MPHOSPH6, MPHOSPH8, MPI, MPLKIP, MPP1, MRE11, MRGBP, MRI1, MRM3, MRNIP, MRPL1, MRPL22, MRPL24, MRPL35, MRPL39, MRPL44, MRPL49, MRPL52,
MRPS10, MRPS12, MRPS17, MRPS18A, MRPS21, MRPS24, MRPS31, MRPS9, MRTFB, MS4A1, MSANTD3, MSH2, MSL1, MSX1, MTA2, MTARC2, MTERF1, MTERF2, MTMR14, MTMR2, MTO1, MTRF1, MVD, MYADM, MYL12A,
MYLK-AS1, MYO9A, N4BP2, NAA35, NAA50, NABP2, NAGA, NAGK, NAP1L5, NAPA, NARS1, NAT14, NAT9, NBAS, NCK1, NCK2, NCKAP1L, NCOR1, NDOR1, NDUFA12, NDUFA5, NDUFAB1, NDUFAF1, NDUFAF7, NDUFB5,
NDUFS8, NDUFV1, NDUFV3, NELFA, NELFB, NEMF, NEMP1, NENF, NEU3, NF2, NFATC2IP, NFKBIZ, NFRKB, NHLRC3, NHLRC4, NICOL1, NIFK, NIPSNAP3B, NISCH, NLRC3, NOCT, NOL10, NOL11, NOL6, NOL7,
NOL8, NOP10, NOPCHAP1, NOSIP, NOTCH2NLA, NPEPPS, NPHP1, NPLOC4, NPM3, NR1D1, NSA2, NSDHL, NSMCE1, NSRP1, NSUN3, NT5C3A, NT5DC3, NTAN1, NTHL1, NTPCR, NUB1, NUCB2, NUDCD1, NUDT16L1, NUDT16L2P,
NUDT5, NUDT7, NUF2, NUFIP1, NUMB, NUP107, NUP133, NUP210, NUP214, NUP35, NUP43, NUP85, NUSAP1, NVL, NXF1, NXT1, OAZ1, OAZ2, OCIAD2, OGFOD3, OGFRL1, OLA1, ORC3, ORMDL2, OSGEP,
OSGIN1, OSTC, OSTM1, OTUD6B, OTUD7B, OTULIN, P3H1, PABPC1L, PACRGL, PALB2, PALS1, PANK3, PANK4, PAPSS1, PAQR3, PARK7, PARL, PATL1, PAXX, PBK, PBX3, PC, PCBD2, PCED1A, PCGF3,
PCLAF, PCMTD1, PCYOX1, PCYT1A, PCYT2, PDIA3, PDK1, PDSS1, PDXDC1, PDZD8, PECR, PEMT, PER1, PES1, PEX12, PEX16, PEX19, PEX39, PFDN1, PFDN5, PFKFB3, PFKL, PFKM, PGAM1, PGAP1,
PGAP2, PGAP3, PGK1, PGM2, PGPEP1, PGS1, PHF14, PHF19, PHF6, PHF7, PHRF1, PI4K2A, PIAS2, PIEZO1, PIF1, PIGG, PIGL, PIGQ, PIK3AP1, PIK3R3, PIK3R6, PILRB, PIM1, PIN1, PINX1,
PIP5K1C, PISD, PITPNA, PKIA, PKMYT1, PKN3, PLAA, PLBD2, PLCB3, PLD2, PLEKHA2, PLEKHM1P1, PLEKHO2, PLIN3, PLK3, PLOD1, PLOD3, PLRG1, PLS1, PLXNB2, PMS2P3, PMVK, PNPO, POC1A, POFUT3,
POLA2, POLD2, POLG, POLR1C, POLR1E, POLR1F, POLR1G, POLR2B, POLR2F, POLR2I, POLR2J, POLR2M, POM121, POM121C, POP5, POU2F2, PPARD, PPCS, PPFIA1, PPIE, PPIL4, PPM1D, PPP1CA, PPP1CB, PPP1CC,
PPP1R21, PPP1R3D, PPP1R7, PPP2R3B, PPP2R3C, PPP3CC, PPP6R2, PRDX2, PRELID3B, PRICKLE3, PRIM2, PRKAA1, PRKAB1, PRMT5, PRMT7, PRPF18, PRPF19, PRPF3, PRPF39, PRPSAP2, PRR13, PRRG4, PRTFDC1, PRUNE1, PSAT1,
PSKH1, PSMA5, PSMA6, PSMB6, PSMC1, PSMD10, PSMD12, PSMD2, PSMD4, PSME1, PSME3IP1, PSME4, PSTPIP2, PTAR1, PTDSS2, PTEN, PTK2, PTPN12, PTPN18, PTRH1, PTRH2, PUF60, PXK, PYCR2, QARS,
QRSL1, QTRT1, R3HDM4, RAB10, RAB11A, RAB11B, RAB11FIP3, RAB18, RAB22A, RAB28, RAB2B, RAB31, RAB33B, RAB3D, RAB4A, RAB5B, RAB5C, RAB6A, RABEPK, RABGAP1, RABL2A, RACGAP1, RAD18, RAD21-AS1, RAD51,
RAD51C, RAD54L, RAD9A, RADX, RALGDS, RALGPS1, RALY, RANBP1, RANBP10, RANBP2, RANBP6, RANGAP1, RARS2, RASA4CP, RASGRP2, RBAK, RBAK-RBAKDN, RBM23, RBM27, RBM28, RBM4, RBM8A, RCC2, RCE1, RCN2,
RDM1, RECQL, REEP6, REL-DT, RELCH, RELL1, RETSAT, RFC1, RFC3, RFT1, RFX2, RGP1, RGS10, RHEBL1, RHNO1, RHOA, RHOG, RHOT1, RHOT2, RICTOR, RIN3, RINL, RINT1, RIPK2, RIPK3,
RIT1, RMI2, RMND5B, RNASEH2A, RNF123, RNF166, RNF185, RNF213, RNF26, RNFT1, RNGTT, RNMT, RNPC3, ROGDI, RPAIN, RPAP1, RPAP3, RPE, RPF2, RPL27, RPL3, RPL39L, RPL9, RPLP1, RPN2,
RPS10, RPS10-NUDT3, RPS16, RPS21, RPS6, RPS6KA5, RPS6KB1, RPUSD4, RRAGA, RRAGD, RRM1, RRN3, RRP1, RRP36, RRP7A, RRP7BP, RSAD1, RSL1D1, RSL24D1, RTF2, RTL8A, RTL8C, RTN4IP1, RUSF1, S100A13,
S1PR2, SACM1L, SAFB2, SAP18, SAPCD2, SAR1A, SAR1B, SART1, SASS6, SAV1, SAXO6, SBNO2, SCAF1, SCAI, SCAMP1, SCAND3, SCAP, SCARB2, SCMH1, SCO1, SCPEP1, SCRN3, SCYL3, SDAD1, SDC4,
SDF4, SDHAP3, SDR42E1, SEC22A, SEC23A, SEL1L, SELENOK, SELENOW, SEMA4F, SEPTIN7, SEPTIN7P2, SEPTIN7P9, SERGEF, SERTAD3, SESN2, SETD2, SETDB1, SFT2D2, SGO2, SGTA, SH2D2A, SH3KBP1, SHARPIN, SHISA5, SHMT1,
SIAH1, SIGMAR1, SIL1, SIN3B, SIRT2, SKA1, SKA3, SKIC3, SKIC8, SLAIN2, SLAMF7, SLC10A3, SLC10A7, SLC12A7, SLC12A9, SLC16A10, SLC20A1, SLC25A12, SLC25A16, SLC25A4, SLC25A44, SLC25A46, SLC25A6, SLC26A6, SLC29A1,
SLC30A1, SLC31A1, SLC33A2, SLC35E2B, SLC38A6, SLC48A1, SLC4A2, SLC50A1, SLC71A3P, SLC7A5, SLC7A6OS, SLC8B1, SLC9A5, SLC9A6, SLC9B1, SLMO2-ATP5E, SLTM, SLX9, SMAD5, SMARCD1, SMG8, SMIM26, SMIM8, SMNDC1, SMPD1,
SMU1, SMUG1, SMURF2, SMYD4, SNAPC1, SNAPC2, SNHG10, SNHG32, SNHG7, SNIP1, SNORD33, SNORD86, SNRK, SNRNP27, SNTB2, SNU13, SNX11, SNX14, SNX27, SNX3, SNX5, SOCS3, SORBS1, SP100, SP140L,
SP2, SPAG1, SPATA24, SPATA7, SPG21, SPHK2, SPIDR, SPIN2B, SPINT2, SPOUT1, SPRY4, SPRYD4, SPTAN1, SPTLC1, SPTLC2, SPTSSA, SQOR, SREK1IP1, SRFBP1, SRP14, SRPK2, SRRM1, SRRM2, SRRT, SRSF10,
SRSF11, SRXN1, SS18, SSR2, SSU72, SSX2IP, ST3GAL2, ST6GALNAC4, STAG1, STAG3L4, STAT2, STAT6, STEEP1, STK38, STK4, STMP1, STOM, STOML1, STOML2, STRADB, STRAP, STRBP, STXBP1, STXBP4, SUCLA2,
SUDS3, SUGP2, SUGT1, SUOX, SUPV3L1, SUV39H1, SYNJ1, SYS1-DBNDD2, TACO1, TADA3, TAF1, TAF11, TALDO1, TARDBP, TARS1, TASP1, TBC1D13, TBC1D19, TBC1D9B, TBCCD1, TBCD, TBCE, TBCEL, TBL2, TBP,
TBX21, TCEAL3, TCF25, TCN2, TCTN1, TEC, TECR, TEDC2, TELO2, TENT2, TERF1, TESK2, TEX2, TEX22, TFIP11, TGS1, THAP4, THAP9, THOC5, THSD1P1, THUMPD2, THUMPD3, THYN1, TIAL1, TICAM1,
TICRR, TIGAR, TIMM22, TIMM29, TIMM44, TINF2, TIPARP, TIPIN, TJAP1, TK1, TLCD3A, TLL2, TM6SF1, TMA16, TMA7, TMED10, TMEM106A, TMEM106B, TMEM120A, TMEM126A, TMEM135, TMEM140, TMEM143, TMEM147, TMEM14A,
TMEM14B, TMEM150A, TMEM161A, TMEM177, TMEM184B, TMEM184C, TMEM203, TMEM214, TMEM243, TMEM258, TMEM42, TMEM53, TMEM60, TMEM94, TMOD2, TMUB2, TMX3, TNFRSF13B, TNIK, TNPO2, TNRC6A, TNRC6B, TOB2P1, TOMM22, TOMM34,
TOPBP1, TOR1AIP2, TP53BP2, TP53INP1, TP53TG1, TP73, TPP2, TPR, TPRKB, TPST1, TPT1, TRAF3IP2-AS1, TRAK2, TRAM2, TRAPPC11, TRAPPC13, TRAPPC2L, TRAPPC4, TRIM11, TRIM25, TRIM37, TRIM44, TRIM45, TRIM56, TRIM61,
TRIM62, TRIM68, TRIP10, TRIP13, TRIP4, TRIP6, TRIT1, TRMT10C, TRMT5, TRMT61A, TRNP1, TSFM, TSLIG2, TSN, TSNAX, TSNAX-DISC1, TSPAN17, TSPAN32, TSPO, TSPYL2, TSR2, TSR3, TTC1, TTC22, TTC27,
TTC28-AS1, TTC3, TTC38, TTF1, TTI1, TUBA1C, TUBB4A, TUBGCP6, TUFM, TUSC2, TUT4, TVP23B, TWF1, TWF2, TXNL4A, TYW1, TYW1B, UACA, UAP1L1, UBA52, UBA6, UBA7, UBAP1, UBB, UBE2A,
UBE2D4, UBE2E2, UBE2F, UBE2F-SCLY, UBE2S, UBE3C, UBE3D, UBE4A, UBE4B, UBL4A, UBL5, UBOX5, UBR1, UBTD2, UBXN7, UCK1, UEVLD, UFM1, UFSP2, UGDH, UGGT1, UNC119, UNC13B, UPF1, UPF3B,
UQCC2, UQCC6, UQCRQ, URM1, USP16, USP19, USP31, USP35, USP36, USP39, USP7, USPL1, UTP14A, UTP25, UVRAG, VAC14, VAMP5, VBP1, VCL, VCPKMT, VDR, VMP1, VPS13D, VPS26A, VPS33A,
VPS33B, VPS4B, VPS53, VPS54, VSIR, VTA1, VWA8, WASHC2C, WASHC2EP, WBP11, WBP1L, WBP2NL, WDFY2, WDPCP, WDR18, WDR20, WDR24, WDR31, WDR55, WDR5B, WDR7, WDR70, WIPI2, WWP1, WWP2,
XIST, XKR8, XRCC2, XRCC4, XRRA1, XTBD1, YAE1, YARS1, YBEY, YIPF1, YIPF5, YIPF6, YKT6, YPEL1, YRDC, YTHDF3, YWHAG, ZBED5, ZBED8L, ZBTB26, ZBTB3, ZBTB34, ZBTB48, ZBTB6, ZC3H10,
ZC3H18, ZC3HC1, ZCCHC24, ZCCHC7, ZCRB1, ZDHHC24, ZDHHC7, ZDHHC9, ZFAT, ZFP14, ZFP37, ZFP41, ZFP82, ZFPL1, ZFYVE1, ZFYVE27, ZKSCAN7, ZMAT2, ZMAT3, ZMAT5, ZNF136, ZNF14, ZNF148, ZNF202, ZNF211,
ZNF212, ZNF213, ZNF222, ZNF225, ZNF226, ZNF227, ZNF235, ZNF25, ZNF251, ZNF266, ZNF28, ZNF286A, ZNF292, ZNF3, ZNF304, ZNF317, ZNF321P, ZNF322, ZNF333, ZNF346, ZNF347, ZNF35, ZNF350, ZNF382, ZNF397,
ZNF41, ZNF416, ZNF433, ZNF44, ZNF442, ZNF445, ZNF451, ZNF461, ZNF468, ZNF48, ZNF484, ZNF491, ZNF493, ZNF501, ZNF510, ZNF512B, ZNF528, ZNF529, ZNF543, ZNF546, ZNF548, ZNF554, ZNF559-ZNF177, ZNF562, ZNF564,
ZNF57, ZNF573, ZNF576, ZNF594, ZNF600, ZNF610, ZNF611, ZNF614, ZNF615, ZNF620, ZNF621, ZNF625, ZNF625-ZNF20, ZNF664-FAM101A, ZNF664, ZNF674, ZNF687, ZNF691, ZNF696, ZNF700, ZNF707, ZNF709, ZNF71, ZNF76, ZNF761, ZNF770,
ZNF773, ZNF780B, ZNF789, ZNF791, ZNF8, ZNF805, ZNF815P, ZNF829, ZNF837, ZNF845, ZNF846, ZNF875, ZNF880, ZPR1, ZRANB3, ZRSR2, ZSCAN12, ZSCAN21, ZSCAN23, ZSCAN30, ZSCAN9, ZSWIM1, ZW10, ZYX
